# beta-N-acetylglucosaminylglycopeptide beta-1,4-galactosyltransferase activity

Organism: Gallus gallus
Source: Gene Ontology annotations
Aspect: molecular function
Evidence codes: IBA biological aspect of ancestor; IEA electronic annotation

Catalysis of the reaction: UDP-galactose + N-acetyl-beta-D-glucosaminylglycopeptide = UDP + beta-D-galactosyl-(1->4)-N-acetyl-beta-D-glucosaminylglycopeptide.

Genes annotated directly (4):
- B4GALT1 (beta-1,4-galactosyltransferase 1): enables, IBA; IEA
- B4GALT3 (beta-1,4-galactosyltransferase 3): enables, IEA
- B4GALT4 (beta-1,4-galactosyltransferase 4): enables, IEA
- B4GALT7 (beta-1,4-galactosyltransferase 7): enables, IEA

Identifier: GO:0003831
Parent terms: is a UDP-galactosyltransferase activity
